Gene list: Human papillomavirus 148 E1 (gene: E1)
Species: Homo sapiens
Database: Enrichr library Virus-Host PPI P-HIPSTer 2020
Set type: human proteins that interact, or are predicted to interact, with a virus or viral protein
Resource: http://phipster.org/

Genes (35):
- YWHAQ (tyrosine 3-monooxygenase/tryptophan 5-monooxygenase activation protein theta)
- ELAVL1 (ELAV like RNA binding protein 1)
- TAP2 (transporter 2, ATP binding cassette subfamily B member)
- CSNK2A1 (casein kinase 2 alpha 1)
- RBL1 (RB transcriptional corepressor like 1)
- RBL2 (RB transcriptional corepressor like 2)
- SIRT1 (sirtuin 1)
- NPM1 (nucleophosmin 1)
- FN1 (fibronectin 1)
- SRC (SRC proto-oncogene, non-receptor tyrosine kinase)
- GRB2 (growth factor receptor bound protein 2)
- ATM (ATM serine/threonine kinase)
- APP (amyloid beta precursor protein)
- BRCA1 (BRCA1 DNA repair associated)
- SQSTM1 (sequestosome 1)
- TK1 (thymidine kinase 1)
- YWHAB (tyrosine 3-monooxygenase/tryptophan 5-monooxygenase activation protein beta)
- CDK2 (cyclin dependent kinase 2)
- RAD23B (RAD23 nucleotide excision repair protein B)
- YWHAH (tyrosine 3-monooxygenase/tryptophan 5-monooxygenase activation protein eta)
- BAG3 (BAG cochaperone 3)
- YWHAG (tyrosine 3-monooxygenase/tryptophan 5-monooxygenase activation protein gamma)
- YWHAE (tyrosine 3-monooxygenase/tryptophan 5-monooxygenase activation protein epsilon)
- YWHAZ (tyrosine 3-monooxygenase/tryptophan 5-monooxygenase activation protein zeta)
- RB1 (RB transcriptional corepressor 1)
- VCAM1 (vascular cell adhesion molecule 1)
- SUMO1 (small ubiquitin like modifier 1)
- ESR1 (estrogen receptor 1)
- TARS1 (threonyl-tRNA synthetase 1)
- UBC (ubiquitin C)
- EP300 (EP300 lysine acetyltransferase)
- TRIM28 (tripartite motif containing 28)
- STAT3 (signal transducer and activator of transcription 3)
- VCP (valosin containing protein)
- SFN (stratifin)
